# Oropharyngeal Dysphagia

Organism: Homo sapiens
Source: Enrichr library GeDiPNet 2023
Set type: genes associated with a disease
Resource: http://gedipnet.bicnirrh.res.in/

Genes (31):
- ADCY6 (adenylate cyclase 6)
- ADNP (activity dependent neuroprotector homeobox)
- ARHGAP29 (Rho GTPase activating protein 29)
- ASAH1 (N-acylsphingosine amidohydrolase 1)
- ATP2B3 (ATPase plasma membrane Ca2+ transporting 3)
- BMP4 (bone morphogenetic protein 4)
- CDH1 (cadherin 1)
- CDKL5 (cyclin dependent kinase like 5)
- CNTNAP1 (contactin associated protein 1)
- CTNNB1 (catenin beta 1)
- DLG1 (discs large MAGUK scaffold protein 1)
- DLX4 (distal-less homeobox 4)
- EXOSC9 (exosome component 9)
- FLCN (folliculin)
- GRHL3 (grainyhead like transcription factor 3)
- IRF6 (interferon regulatory factor 6)
- MEGF10 (multiple EGF like domains 10)
- MSX1 (msh homeobox 1)
- NACC1 (nucleus accumbens associated 1)
- NECTIN1 (nectin cell adhesion molecule 1)
- NGLY1 (N-glycanase 1)
- NPHP3-ACAD11 (NPHP3-ACAD11 readthrough (NMD candidate))
- RAI1 (retinoic acid induced 1)
- TAF1 (TATA-box binding protein associated factor 1)
- TANGO2 (transport and golgi organization 2 homolog)
- TP63 (tumor protein p63)
- TSEN2 (tRNA splicing endonuclease subunit 2)
- TSEN34 (tRNA splicing endonuclease subunit 34)
- TSEN54 (tRNA splicing endonuclease subunit 54)
- UBA5 (ubiquitin like modifier activating enzyme 5)
- UBB (ubiquitin B)
